# cellular response to sterol depletion

Organism: Mus musculus
Source: Gene Ontology annotations
Aspect: biological process
Evidence codes: ISO sequence orthology

Any process that results in a change in state or activity of a cell (in terms of movement, secretion, enzyme production, gene expression, etc.) as a result of a stimulus indicating deprivation of sterols. Sterols are a group of steroids characterized by the presence of one or more hydroxyl groups and a hydrocarbon side-chain in the molecule.

Genes annotated directly (1):
- Npc1l1 (NPC1 like intracellular cholesterol transporter 1): involved in, ISO

Further genes annotated to more specific terms (11):
- Erlin2 (ER lipid raft associated 2)
- Eif2a (eukaryotic translation initiation factor 2A)
- Armc5 (armadillo repeat containing 5)
- Arhgef10l (Rho guanine nucleotide exchange factor 10-like)
- Scap (SREBF chaperone)
- Insig2 (insulin induced gene 2)
- Eif2ak3 (eukaryotic translation initiation factor 2 alpha kinase 3)
- Srebf1 (sterol regulatory element binding transcription factor 1)
- Erlin1 (ER lipid raft associated 1)
- Srebf2 (sterol regulatory element binding factor 2)
- Insig1 (insulin induced gene 1)

Identifier: GO:0071501
Synonyms: cellular sterol depletion response
Parent terms: is a response to sterol depletion; is a cellular response to stress
Child terms with annotated genes: SREBP signaling pathway (11)
